Organism: Escherichia coli K-12
Source: Gene Ontology annotations
Aspect: molecular function
Evidence codes: EXP inferred from experiment

Genes annotated directly (1):
- pitA (metal phosphate:H(+) symporter PitA): enables, EXP PMID:328484; EXP PMID:6998959

GO term: arsenate ion transmembrane transporter activity
Enables the transfer of an arsenate ion from one side of a membrane to the other.
Identifier: GO:1901683
Parent terms: is a transmembrane transporter activity
